Organism: Homo sapiens
Source: ChEA3 tissue library, hematopoietic
Content: genes co-expressed with the factor in samples of this tissue

Co-expressed genes (300):
CES1P1 BTBD7P2 FKBP1A RP11-268I9.4 PGAM1P12 FHOD1 HMGN1P4 AE000658.25 RAB17 SLC66A2 RP3-468K18.5 NOBOX AP000936.1 INAFM1 PPP2R5A TNFSF13 CYP2AC1P OR4C4P AC079987.2 CFAP97D1 RNF19A EMC4 PSMB9 RP3-417G15.1 TUSC3
RP11-314N13.10 NLRP6 PRDX3P4 RP11-344N17.12 TFE3 ELAVL3 TMEM74B ABHD14B INO80B TLR6 RP11-302F12.1 RPL30P12 SLAMF9 HMGN1P38 PARP12 DUOX2 RP4-803A2.1 CCDC9 USP29 RP11-609L23.3 AC068287.1 RP11-473E1.1 RP11-317M22.1 AC010468.3 RP11-453D16.1
RP11-164O23.5 RP11-413E6.2 RP11-56P9.4 KRTAP22-1 RP3-336K20__B.2 RP11-345P4.11 OR7E99P VDAC1P12 LL22NC03-48A11.14 RPL12P45 SERF1AP1 RP11-169D4.4 RP11-163O19.16 MTATP6P30 RP11-478H13.4 TRAV32 CRLF3 HMGCS2 WIPF2 PDCL2P2 OR9K2 XXYAC-YR12DB5.1 OR51A6P RP11-522B15.1 AC116050.1
RP11-676B18.2 TRIM53AP RP3-388M5.8 BPIFB6 CLEC3A RP11-17M15.4 RP11-169I9.2 TAMALIN ILDR1 RP11-632K20.7 SPMIP9 KRT8P43 OR4K15 CTB-10G5.1 RP11-548K12.7 CTB-88F18.2 CYP26C1 OGFOD3 ACTG1P18 TRIM49D1 RAD23BP2 SLC4A1APP2 CDCA4P3 OSTCP5 NOS3
MTATP6P31 OR9M1P CTD-2287O16.3 OR6A2 MMP24 RP3-382I10.3 AP000438.4 KRT4 PDK4 RPUSD2 OR2AM1P GAPDHP34 PDS5B DND1 RP11-360O19.1 XRCC2 AC127383.1 RAP1BP2 MAP4K1 AC073091.2 AXDND1 RP11-1094M14.1 FBXO9 PABPC1P5 PADI1
GCLC SACK1H MRPL35P1 RAB2B KRTAP4-1 FRS3 PPIAL4F SERTAD4BP ZNF703 RP11-208P4.1 CES1P2 H2ACP1 AC079112.1 RPL30P11 RPS27P25 RP1-127B20.4 RP11-731D1.1 TRAV24 RP11-543F8.3 TRGVA RP11-101E19.7 TTC39B OR1F1 ATP5PD ERVV-1
CTD-2014N11.2 HTRA3 RP11-366M4.6 TMEM207 RP4-591B8.2 DHX40 ROCK2 CES1 SSMEM1 DNAI3 RP13-824C8.2 AC110602.1 FKBP7 CPNE6 SGK3 SYT2 AC019129.1 CDH17 SRA1 GALNT17 RP11-253M7.3 RP11-707M1.9 RPS2P25 FAM186A RP11-152C15.1
RP11-252C24.2 RP11-395C17.1 TMEM71 ACTN3 MATN2 NEK4P3 FUNDC2P3 RAB6C FKBP1C DNAJC22 GOLGA2P5 DDX19A SERBP1P2 PSG8 RP11-574K11.31 OPRM1 LEKR1 USP17L22 STARP1 METTL3 RP11-621H8.1 RP11-529A4.4 RP11-281B1.2 HIPK4 RP11-23B7.4
TATDN3 OR52Z1 OR5H7P AC005042.3 NWD1 RP11-241J12.1 UQCR10 LRRIQ4 OR10J5 AC025750.7 SOX5 RP11-646I6.3 RP11-68E19.1 ITIH2 RNF181 H3P26 POU2F2 PSG9 XX-CR54.1 GATM BLCAP CTC-535M15.1 ARMS2 BPIFB3 DOCK6
ZNF793 PPP1R14BP2 HCFC2P1 OR2AQ1P ZNF445 ZNF90P3 EI24 AC007238.1 CTD-2298J14.1 RP11-311D14.1 PRODH AC007040.11 TRPC7 CHCHD10 CERS3 CCDC177 TMC8 KCNJ18 YTHDC1 STARD7 TRAV39 FGD4 CGAS FMO10P PCDHB13
AC134915.1 SLC22A14 AC010522.1 NDUFS5P5 ATN1 NBPF25P DNASE1 CLK4 AHCYP4 CFDP1 CCND2P1 SEPTIN12 AC133141.1 GAPDHP27 HERC2 HPRT1P2 RS1 LSM3P5 UQCR11 RP11-631M6.2 EIF1P1 AC093850.1 KDM4C C9orf85 RP11-235G24.2
MROH7 SMIM8 RP11-179H18.8 FAM149A MTCYBP20 SCARB2 PYGO1 RP3-393P12.1 TMEM185AP1 OR7E36P SLC7A4 TNR CH17-164J11.1 MTND1P35 CTD-2522B17.8 DNAAF1 CFAP184 CRYL1 TRIM53CP OR10G6 RP11-71B7.1 RP11-820K3.3 INMT APPBP2 THEM7P

Transcription factor: TFDP3 (transcription factor Dp family member 3)
